Sorex araneus: curated Gene Ontology annotations
Source: UniProt-GOA
Evidence codes: ISS sequence or structural similarity

inner ear development (biological process, GO:0048839)
- PI4KB (Phosphatidylinositol 4-kinase beta): involved in, ISS

microtubule severing (biological process, GO:0051013)
- KATNAL1 (Katanin p60 ATPase-containing subunit A-like 1): involved in, ISS

Golgi membrane (cellular component, GO:0000139)
- PI4KB: located in, ISS

cytoplasm (cellular component, GO:0005737)
- KATNAL1: located in, ISS

microtubule (cellular component, GO:0005874)
- KATNAL1: located in, ISS

mitochondrial inner membrane (cellular component, GO:0005743)
- MT-CYB (Cytochrome b): located in, ISS

proton-transporting ATP synthase complex (cellular component, GO:0045259)
- ATP5PO (ATP synthase peripheral stalk subunit OSCP, mitochondrial): part of, ISS

spindle (cellular component, GO:0005819)
- KATNAL1: located in, ISS

spindle pole (cellular component, GO:0000922)
- KATNAL1: located in, ISS

1-phosphatidylinositol 4-kinase activity (molecular function, GO:0004430)
- PI4KB: enables, ISS

14-3-3 protein binding (molecular function, GO:0071889)
- PI4KB: enables, ISS

microtubule severing ATPase activity (molecular function, GO:0008568)
- KATNAL1: enables, ISS
